Organism: Mus musculus
Source: Enrichr library MGI Mammalian Phenotype Level 4 2024
Set type: genes associated with a phenotype
Resource: http://www.informatics.jax.org/

Genes (35):
Ank, Bmp7, Brd2, Chd7, Dlx5, Dlx6, Dusp6, Ednra, Emx2, Eya1, Fbxo11, Fgfr1, Fgfr3, Foxc2, Gata3, Gdf6, Hoxa2, Kl, Tbx1, MORC2, Naglu, Nisch, Nkx3-2, Nog, Pax8,
Pbx1, Pitx1, Prkra, Prrx1, Psph, Ror2, Scube3, Tcof1, Tfap2a, Tnfrsf11b

Gene list: Abnormal Middle Ear Ossicle Morphology MP:0005105
